Organism: Caenorhabditis elegans
Source: Gene Ontology annotations
Aspect: biological process
Evidence codes: IEA electronic annotation

Genes annotated directly: involved in, IEA (7):
- ttll-15 (putative tubulin polyglutamylase ttll-15)
- ttll-4 (Tubulin polyglutamylase ttll-4)
- ttll-12 (Tubulin--tyrosine ligase-like protein 12)
- ttll-9 (putative tubulin polyglutamylase ttll-9)
- ttll-5 (Tubulin polyglutamylase ttll-5)
- lin-2 (Protein lin-2)
- ttll-11 (Tubulin polyglutamylase ttll-11)

Further genes annotated to more specific terms (103):
sqv-1 T16G12.7 egl-27 sqv-2 tax-6 unc-7 lin-7 ceh-10 egl-15 aex-1 brc-2 lag-1 aph-2 daf-4 gsp-3 mboa-7 mau-2 itr-1 nphp-1 ccpp-6 sel-12 lin-11 eff-1 sqv-6 daf-12
dop-2 fox-1 egl-45 egl-44 hlh-14 stam-1 rbbp-5 eya-1 kin-10 sqv-7 unc-85 mig-10 nphp-4 egl-47 sqv-4 unc-31 cutc-1 skp-1 bir-1 ben-1 lin-3 unc-83 C09H5.7 klp-7 sqv-8
hbl-1 syd-2 cat-2 unc-53 rpm-1 tni-3 gsp-4 kin-3 ZK354.9 F52H3.6 pdi-3 valv-1 F25B3.4 aex-3 daf-8 ccpp-1 bar-1 dop-3 sek-1 nsy-1 egl-26 sqv-3 lin-59 lin-12 lin-1
unc-16 unc-45 ppt-1 pdfr-1 fat-3 lev-11 cwp-5 unc-54 unc-103 vab-8 gex-3 egl-46 pkd-2 unc-36 pph-1 unc-10 rab-3 rcan-1 atp-2 unc-59 daf-14 bas-1 lov-1 unc-39 unc-84
sqv-5 pdf-1 hil-1

GO term: reproductive behavior
The specific behavior of an organism that is associated with reproduction.
Identifier: GO:0019098
Synonyms: reproductive behavior in a multicellular organism; reproductive behaviour
Parent terms: is a behavior; is a multicellular organismal reproductive process
Child terms with annotated genes: mating behavior (34); egg-laying behavior (80)
